GO term: regulation of convergent extension involved in gastrulation
Species: Danio rerio
Database: Gene Ontology annotations
Description: Any process that modulates the frequency, rate or extent of convergent extension involved in gastrulation.
Identifier: GO:1904103
Parent terms: is a regulation of morphogenesis of an epithelium
Regulates: regulates convergent extension involved in gastrulation
Child terms with annotated genes: positive regulation of convergent extension involved in gastrulation (2)
Aspect: biological process
Evidence codes: IMP mutant phenotype

Genes annotated directly (2):
- pitx2 (paired-like homeodomain 2): acts upstream of or within, IMP PMID:29952749
- pigp (phosphatidylinositol glycan anchor biosynthesis, class P): acts upstream of or within, IMP PMID:19465602

Further genes annotated to more specific terms (2):
- lbx2 (ladybird homeobox 2)
- wnt5b (wingless-type MMTV integration site family, member 5b)
